Organism: Drosophila melanogaster
Source: Alliance of Genome Resources disease annotations
Evidence codes: IEA electronic annotation

Associated genes (1):
- Vkor (Vitamin-K epoxide reductase): implicated via orthology, IEA based on VKORC1 (Hsa)

Disease: combined deficiency of vitamin K-dependent clotting factors 2
A hereditary combined deficiency of vitamin K-dependent clotting factors that has material basis in homozygous or compound heterozygous mutation in the VKORC1 gene on chromosome 16p11.2.
Identifier: DOID:0112174
Synonyms: combined deficiency of vitamin K-dependent clotting factors, type 2; VKCFD2
Parent terms: is a autosomal recessive disease; is a hereditary combined deficiency of vitamin K-dependent clotting factors; is a Coagulation Protein Disorders
